# BMP binding (GO:0036122)

Organism: Homo sapiens
Source: miEAA, GO Annotations indirect mature

microRNAs (260):
hsa-let-7a-3p, hsa-let-7b-3p, hsa-let-7b-5p, hsa-let-7f-1-3p, hsa-miR-1-3p, hsa-miR-100-3p, hsa-miR-100-5p, hsa-miR-103a-2-5p, hsa-miR-106a-5p, hsa-miR-106b-5p, hsa-miR-1199-3p, hsa-miR-1207-3p, hsa-miR-1207-5p, hsa-miR-1228-5p, hsa-miR-124-3p, hsa-miR-1249-5p, hsa-miR-1251-3p, hsa-miR-1252-5p, hsa-miR-1253, hsa-miR-125b-1-3p, hsa-miR-1273h-5p, hsa-miR-1276, hsa-miR-128-3p, hsa-miR-129-5p, hsa-miR-1301-3p,
hsa-miR-1304-3p, hsa-miR-130a-3p, hsa-miR-132-3p, hsa-miR-1321, hsa-miR-1343-5p, hsa-miR-135a-5p, hsa-miR-135b-5p, hsa-miR-140-3p, hsa-miR-1470, hsa-miR-149-3p, hsa-miR-153-3p, hsa-miR-155-5p, hsa-miR-17-5p, hsa-miR-181a-5p, hsa-miR-181b-5p, hsa-miR-181c-5p, hsa-miR-181d-5p, hsa-miR-1827, hsa-miR-185-5p, hsa-miR-188-5p, hsa-miR-1909-3p, hsa-miR-1910-3p, hsa-miR-192-5p, hsa-miR-196a-3p, hsa-miR-19a-3p,
hsa-miR-19b-3p, hsa-miR-203a-3p, hsa-miR-204-5p, hsa-miR-20a-5p, hsa-miR-20b-5p, hsa-miR-21-5p, hsa-miR-211-3p, hsa-miR-211-5p, hsa-miR-2110, hsa-miR-214-5p, hsa-miR-215-5p, hsa-miR-218-5p, hsa-miR-24-3p, hsa-miR-25-5p, hsa-miR-26b-5p, hsa-miR-27a-3p, hsa-miR-27a-5p, hsa-miR-27b-3p, hsa-miR-300, hsa-miR-302b-5p, hsa-miR-302c-3p, hsa-miR-302d-5p, hsa-miR-30b-3p, hsa-miR-30c-1-3p, hsa-miR-30c-2-3p,
hsa-miR-3122, hsa-miR-3129-3p, hsa-miR-3145-3p, hsa-miR-3150a-3p, hsa-miR-3173-3p, hsa-miR-3175, hsa-miR-3180, hsa-miR-3180-3p, hsa-miR-3185, hsa-miR-3192-5p, hsa-miR-3196, hsa-miR-3197, hsa-miR-32-5p, hsa-miR-335-5p, hsa-miR-342-5p, hsa-miR-34a-5p, hsa-miR-3612, hsa-miR-3615, hsa-miR-3616-3p, hsa-miR-3619-3p, hsa-miR-3675-3p, hsa-miR-3689a-3p, hsa-miR-3689a-5p, hsa-miR-3689b-3p, hsa-miR-3689b-5p,
hsa-miR-3689c, hsa-miR-3689e, hsa-miR-3689f, hsa-miR-381-3p, hsa-miR-383-3p, hsa-miR-3913-5p, hsa-miR-3940-3p, hsa-miR-3944-5p, hsa-miR-3960, hsa-miR-4270, hsa-miR-4284, hsa-miR-4300, hsa-miR-4306, hsa-miR-4311, hsa-miR-4441, hsa-miR-4446-5p, hsa-miR-4457, hsa-miR-4467, hsa-miR-4499, hsa-miR-450a-1-3p, hsa-miR-450a-2-3p, hsa-miR-4510, hsa-miR-4514, hsa-miR-452-5p, hsa-miR-4633-3p,
hsa-miR-4644, hsa-miR-4649-3p, hsa-miR-4659a-3p, hsa-miR-4659b-3p, hsa-miR-4660, hsa-miR-4666a-3p, hsa-miR-4667-3p, hsa-miR-4670-5p, hsa-miR-4676-3p, hsa-miR-4677-3p, hsa-miR-4679, hsa-miR-4684-5p, hsa-miR-4692, hsa-miR-4693-5p, hsa-miR-4695-5p, hsa-miR-4711-3p, hsa-miR-4716-3p, hsa-miR-4716-5p, hsa-miR-4728-5p, hsa-miR-4739, hsa-miR-4742-3p, hsa-miR-4755-5p, hsa-miR-4756-5p, hsa-miR-4763-3p, hsa-miR-4772-3p,
hsa-miR-4778-3p, hsa-miR-4779, hsa-miR-4781-3p, hsa-miR-4781-5p, hsa-miR-486-3p, hsa-miR-490-5p, hsa-miR-5006-3p, hsa-miR-500b-3p, hsa-miR-503-5p, hsa-miR-5047, hsa-miR-511-3p, hsa-miR-515-5p, hsa-miR-519a-3p, hsa-miR-519b-3p, hsa-miR-519c-3p, hsa-miR-519d-3p, hsa-miR-519d-5p, hsa-miR-519e-5p, hsa-miR-526b-3p, hsa-miR-548c-3p, hsa-miR-550b-3p, hsa-miR-5582-3p, hsa-miR-5583-5p, hsa-miR-5591-5p, hsa-miR-5695,
hsa-miR-574-5p, hsa-miR-583, hsa-miR-591, hsa-miR-603, hsa-miR-6072, hsa-miR-6127, hsa-miR-6129, hsa-miR-6130, hsa-miR-6133, hsa-miR-623, hsa-miR-642a-5p, hsa-miR-650, hsa-miR-6500-5p, hsa-miR-651-3p, hsa-miR-6511a-5p, hsa-miR-6513-5p, hsa-miR-6514-3p, hsa-miR-658, hsa-miR-6721-5p, hsa-miR-6722-3p, hsa-miR-6726-5p, hsa-miR-6731-5p, hsa-miR-6736-3p, hsa-miR-6740-5p, hsa-miR-6754-5p,
hsa-miR-6758-5p, hsa-miR-6760-5p, hsa-miR-6763-5p, hsa-miR-6765-5p, hsa-miR-6770-5p, hsa-miR-6771-3p, hsa-miR-6779-5p, hsa-miR-6780a-5p, hsa-miR-6785-5p, hsa-miR-6787-3p, hsa-miR-6788-5p, hsa-miR-6790-3p, hsa-miR-6794-5p, hsa-miR-6797-5p, hsa-miR-6799-5p, hsa-miR-6800-3p, hsa-miR-6808-3p, hsa-miR-6808-5p, hsa-miR-6810-5p, hsa-miR-6811-3p, hsa-miR-6816-3p, hsa-miR-6816-5p, hsa-miR-6821-3p, hsa-miR-6823-5p, hsa-miR-6825-5p,
hsa-miR-6832-3p, hsa-miR-6847-3p, hsa-miR-6856-5p, hsa-miR-6857-3p, hsa-miR-6857-5p, hsa-miR-6867-5p, hsa-miR-6873-5p, hsa-miR-6878-5p, hsa-miR-6883-5p, hsa-miR-6890-3p, hsa-miR-6891-3p, hsa-miR-6891-5p, hsa-miR-6893-5p, hsa-miR-7-5p, hsa-miR-7106-5p, hsa-miR-758-3p, hsa-miR-765, hsa-miR-7845-5p, hsa-miR-7851-3p, hsa-miR-7973, hsa-miR-7977, hsa-miR-8072, hsa-miR-8085, hsa-miR-8485, hsa-miR-873-3p,
hsa-miR-887-5p, hsa-miR-892c-3p, hsa-miR-920, hsa-miR-92a-3p, hsa-miR-92b-3p, hsa-miR-93-3p, hsa-miR-93-5p, hsa-miR-939-5p, hsa-miR-940, hsa-miR-98-3p
